photoreceptor cell R3 stalk
Drosophila melanogaster, FlyBase phenotype annotations (phenotypic class, or the anatomical structure affected)

Any eye photoreceptor cell stalk (FBbt:00005883) that is part of some photoreceptor cell R3 (FBbt:00004217).

Identifier: FBbt:00005886
Parent terms: is a eye photoreceptor cell stalk; part of photoreceptor cell R3

Genes whose perturbation gives this phenotype (1):
- PIP82 (PIP82): PIP82<1bpΔ> PMID:32579558
